Organism: Mus musculus
Source: DIANA-TarBase v9

Targets supported by HITS-CLIP (123):
- Zcchc2 (zinc finger, CCHC domain containing 2)
- Suv39h1 (suppressor of variegation 3-9 1)
- Pcdhga6 (protocadherin gamma subfamily A, 6)
- Wnk1 (WNK lysine deficient protein kinase 1)
- Kdm6a (lysine (K)-specific demethylase 6A)
- Larp4b (La ribonucleoprotein 4B)
- Pcdhgc4 (protocadherin gamma subfamily C, 4)
- Dsp (desmoplakin)
- Tet2 (tet methylcytosine dioxygenase 2)
- Abce1 (ATP-binding cassette, sub-family E member 1)
- Myh9 (myosin, heavy polypeptide 9, non-muscle)
- Samhd1 (SAM domain and HD domain, 1)
- Bahcc1 (BAH domain and coiled-coil containing 1)
- Wapl (WAPL cohesin release factor)
- Ppp6r1 (protein phosphatase 6, regulatory subunit 1)
- Yars1 (tyrosyl-tRNA synthetase 1)
- Tex10 (testis expressed gene 10)
- Ranbp2 (RAN binding protein 2)
- Sptbn1 (spectrin beta, non-erythrocytic 1)
- Dkk3 (dickkopf WNT signaling pathway inhibitor 3)
- Washc1 (WASH complex subunit 1)
- Tbl1xr1 (Tbl1x/y related 1)
- Pcdhgb6 (protocadherin gamma subfamily B, 6)
- Plk3 (polo like kinase 3)
- Pcdhgb8 (protocadherin gamma subfamily B, 8)
- Rlim (ring finger protein, LIM domain interacting)
- Pcdhgb1 (protocadherin gamma subfamily B, 1)
- Ilkap (integrin-linked kinase-associated serine/threonine phosphatase 2C)
- Pcdhga11 (protocadherin gamma subfamily A, 11)
- Pcdhga2 (protocadherin gamma subfamily A, 2)
- Prrc2a (proline-rich coiled-coil 2A)
- Irf4 (interferon regulatory factor 4)
- Pcdhgb5 (protocadherin gamma subfamily B, 5)
- Rab1a (RAB1A, member RAS oncogene family)
- Elf2 (E74-like factor 2)
- Gzmb (granzyme B)
- Fbxo4 (F-box protein 4)
- Zbtb22 (zinc finger and BTB domain containing 22)
- Polr2a (polymerase (RNA) II (DNA directed) polypeptide A)
- Elf4 (E74 like ETS transcription factor 4)
- Tex261 (testis expressed gene 261)
- Pcdhga9 (protocadherin gamma subfamily A, 9)
- Vmp1 (vacuole membrane protein 1)
- Pcdhga10 (protocadherin gamma subfamily A, 10)
- Taok1 (TAO kinase 1)
- Wdr76 (WD repeat domain 76)
- Gm21969
- Tm9sf2 (transmembrane 9 superfamily member 2)
- Pcdhgb7 (protocadherin gamma subfamily B, 7)
- Setd5 (SET domain containing 5)
- Pcdhga3 (protocadherin gamma subfamily A, 3)
- Pcdhga4 (protocadherin gamma subfamily A, 4)
- Samd4b (sterile alpha motif domain containing 4B)
- Nr2c2 (nuclear receptor subfamily 2, group C, member 2)
- Pcdhga12 (protocadherin gamma subfamily A, 12)
- Epha4 (Eph receptor A4)
- St8sia4 (ST8 alpha-N-acetyl-neuraminide alpha-2,8-sialyltransferase 4)
- Cep120 (centrosomal protein 120)
- Atxn1 (ataxin 1)
- Plekha3 (pleckstrin homology domain containing A3)
- Nbr1 (NBR1, autophagy cargo receptor)
- Pcdhgb2 (protocadherin gamma subfamily B, 2)
- Iffo2 (intermediate filament family orphan 2)
- Fbxw7 (F-box and WD-40 domain protein 7)
- Pdk1 (pyruvate dehydrogenase kinase, isoenzyme 1)
- Pwp2 (PWP2 periodic tryptophan protein homolog (yeast))
- Hook1 (hook microtubule tethering protein 1)
- Rnpepl1 (arginyl aminopeptidase (aminopeptidase B)-like 1)
- Rasal2 (RAS protein activator like 2)
- Xylt2 (xylosyltransferase II)
- Lipm (lipase family member M)
- Pvr (poliovirus receptor)
- Itga3 (integrin alpha 3)
- Tfrc (transferrin receptor)
- Wdfy2 (WD repeat and FYVE domain containing 2)
- Hsp90ab1 (heat shock protein 90 alpha (cytosolic), class B member 1)
- Srsf2 (serine and arginine-rich splicing factor 2)
- Zdhhc18 (zinc finger, DHHC domain containing 18)
- Selenot (selenoprotein T)
- Rasa3 (RAS p21 protein activator 3)
- Lbh (limb-bud and heart)
- Nbeal2 (neurobeachin-like 2)
- Bcl2 (B cell leukemia/lymphoma 2)
- Rab8b (RAB8B, member RAS oncogene family)
- Adora2b (adenosine A2b receptor)
- Limch1 (LIM and calponin homology domains 1)
- Pfkm (phosphofructokinase, muscle)
- Zmat3 (zinc finger matrin type 3)
- Dcaf12 (DDB1 and CUL4 associated factor 12)
- Slc35b3 (solute carrier family 35, member B3)
- Pcdhga8 (protocadherin gamma subfamily A, 8)
- Hycc2 (hyccin PI4KA lipid kinase complex subunit 2)
- Sin3a (SIN3 transcription regulator family member A)
- Eif4e3 (eukaryotic translation initiation factor 4E member 3)
- Pcdhgb4 (protocadherin gamma subfamily B, 4)
- Fastkd2 (FAST kinase domains 2)
- Tmem170b (transmembrane protein 170B)
- Pcdhga5 (protocadherin gamma subfamily A, 5)
- Pcdhga7 (protocadherin gamma subfamily A, 7)
- Zfp831 (zinc finger protein 831)
- Ehmt2 (euchromatic histone lysine N-methyltransferase 2)
- Pard6b (par-6 family cell polarity regulator beta)
- Atad5 (ATPase family, AAA domain containing 5)
- 0610030E20Rik (RIKEN cDNA 0610030E20 gene)
- Spred1 (sprouty protein with EVH-1 domain 1, related sequence)
- Pdcd6ip (programmed cell death 6 interacting protein)
- Notch2 (notch 2)
- Med21 (mediator complex subunit 21)
- Fus (fused in sarcoma)
- Rsl1d1 (ribosomal L1 domain containing 1)
- Dab2ip (disabled 2 interacting protein)
- Pcdhgc5 (protocadherin gamma subfamily C, 5)
- Srpk1 (serine/arginine-rich protein specific kinase 1)
- Sos1 (SOS Ras/Rac guanine nucleotide exchange factor 1)
- Hp1bp3 (heterochromatin protein 1, binding protein 3)
- H1f0 (H1.0 linker histone)
- Pcdhga1 (protocadherin gamma subfamily A, 1)
- Pcdhgc3 (protocadherin gamma subfamily C, 3)
- Cnep1r1 (CTD nuclear envelope phosphatase 1 regulatory subunit 1)
- Mylip (myosin regulatory light chain interacting protein)
- Nusap1 (nucleolar and spindle associated protein 1)
- Numbl (numb-like)
- Dynll2 (dynein light chain LC8-type 2)

microRNA: mmu-miR-881-5p
